Organism: Mus musculus
Source: miEAA, miRWalk GO mature

microRNAs (23):
- mmu-let-7b-5p
- mmu-miR-124-3p
- mmu-miR-136-5p
- mmu-miR-140-5p
- mmu-miR-149-5p
- mmu-miR-15a-5p
- mmu-miR-17-5p
- mmu-miR-181a-5p
- mmu-miR-19b-3p
- mmu-miR-223-3p
- mmu-miR-24-3p
- mmu-miR-26a-5p
- mmu-miR-297a-5p
- mmu-miR-301b-3p
- mmu-miR-30e-5p
- mmu-miR-324-3p
- mmu-miR-340-5p
- mmu-miR-34b-5p
- mmu-miR-362-5p
- mmu-miR-425-5p
- mmu-miR-541-5p
- mmu-miR-7b-5p
- mmu-miR-9-5p

microRNA set: GO0016853 isomerase activity
